visual epilepsy
Rattus norvegicus, Rat Genome Database disease ontology annotations

Visual seizures mainly present as epileptic auras, but can be simple hallucinations related with an occipital origin, or complex hallucinations associated with more anterior regions of the brain. The appearance of lateralised visual phenomena suggests an origin located in the contralateral hemisphere.

Identifier: DOID:11832
Synonyms: childhood occipital visual epilepsy; COVE; Gastaut syndrome; idiopathic childhood occipital epilepsy, Gastaut type; late onset benign occipital epilepsy; Sensory Seizure
Parent terms: is a epilepsy; is a visual cortex disease; is a Neurologic Manifestations
Child terms with annotated genes: PHGDH deficiency (1); PSAT deficiency (1); hypoparathyroidism-retardation-dysmorphism syndrome (1); chromosome 15q13.3 microdeletion syndrome (3); myoclonic-atonic epilepsy (15); EAST syndrome (1); syndromic X-linked intellectual disability 5 (2); craniosynostosis 2 (1); autosomal dominant intellectual developmental disorder 6 (1); microcephaly, seizures, and developmental delay (2); multiple congenital anomalies-hypotonia-seizures syndrome (4); X-linked mental retardation Gustavson type (1); hypermethioninemia due to adenosine kinase deficiency (1); infantile cerebral and cerebellar atrophy with postnatal progressive microcephaly (1); optic atrophy 10 (1); Partington syndrome (1); NEURODEVELOPMENTAL DISORDER WITH HYPOTONIA, SEIZURES, AND ABSENT LANGUAGE (3); Hyper-Beta-Alaninemia (5); Short Stature, Brachydactyly, Intellectual Developmental Disability, and Seizures (1); Cerebroretinal Microangiopathy with Calcifications and Cysts (3); Rigidity and Multifocal Seizure Syndrome, Lethal Neonatal (1); Occipital Cortical Malformations (1); Primary Aldosteronism, Seizures, and Neurologic Abnormalities (1); Microcephaly, Short Stature, and Polymicrogyria with or without Seizures (1); Smith-Kingsmore Syndrome (4); Familial Infantile Convulsions and Paroxysmal Choreoathetosis (1); Dyskinesias, Seizures, and Intellectual Developmental Disorder (1); Neurodevelopmental Disorder with Hypotonia, Microcephaly, and Seizures (1)
Evidence codes: ISO sequence orthology

Genes annotated directly (122):
- Abat (4-aminobutyrate aminotransferase): ISO from CTD PMID:10407778
- Abcb1a (ATP binding cassette subfamily B member 1A): ISO from CTD PMID:17437408
- Abcc2 (ATP binding cassette subfamily C member 2): ISO from CTD PMID:16504477
- Acat1 (acetyl-CoA acetyltransferase 1): ISO from CTD PMID:23266720
- Ache (acetylcholinesterase): ISO from CTD PMID:19941057
- Adcyap1 (adenylate cyclase activating polypeptide 1): ISO from CTD PMID:29673861
- Adora2a (adenosine A2a receptor): ISO from CTD PMID:19488739
- Adra1b (adrenoceptor alpha 1B): ISO from CTD PMID:19125850
- Agt (angiotensinogen): ISO from CTD PMID:16771832
- Alad (aminolevulinate dehydratase): ISO from CTD PMID:19798568
- Aldh7a1 (aldehyde dehydrogenase 7 family, member A1): ISO from ClinVar PMID:16159904
- Alpl (alkaline phosphatase, biomineralization associated): ISO from CTD PMID:27466191
- Apex1 (apurinic/apyrimidinic endodeoxyribonuclease 1): ISO from CTD PMID:20446108
- Apoe (apolipoprotein E): ISO from CTD PMID:23266720
- Atp7a (ATPase copper transporting alpha): ISO from CTD PMID:22815746
- Bche (butyrylcholinesterase): ISO from CTD PMID:18597747
- Bdnf (brain-derived neurotrophic factor): ISO from CTD PMID:15781040
- Cat (catalase): ISO from CTD PMID:18096215
- Cck (cholecystokinin): ISO from CTD PMID:6265841
- Cdkl5 (cyclin-dependent kinase-like 5): ISO from CTD PMID:22264704
- Chat (choline O-acetyltransferase): ISO from CTD PMID:19941057
- Chrm1 (cholinergic receptor, muscarinic 1): ISO from CTD PMID:10069499
- Chrna3 (cholinergic receptor nicotinic alpha 3 subunit): ISO from CTD PMID:15275829
- Chrna4 (cholinergic receptor nicotinic alpha 4 subunit): ISO from ClinVar PMID:10563623; ISO from CTD PMID:10942032
- Chrna5 (cholinergic receptor nicotinic alpha 5 subunit): ISO from CTD PMID:14996991
- Chrna7 (cholinergic receptor nicotinic alpha 7 subunit): ISO from CTD PMID:10565853
- Chrnb4 (cholinergic receptor nicotinic beta 4 subunit): ISO from CTD PMID:14996991
- Clu (clusterin): ISO from CTD PMID:23266720
- Cnnm2 (cyclin and CBS domain divalent metal cation transport mediator 2): ISO from CTD PMID:23027747
- Cnr1 (cannabinoid receptor 1): ISO from CTD PMID:12954810
- Crh (corticotropin releasing hormone): ISO from CTD PMID:11074187
- Cstb (cystatin B): ISO from ClinVar PMID:25741868
- Cyp11a1 (cytochrome P450, family 11, subfamily a, polypeptide 1): ISO from CTD PMID:19125849
- Depdc5 (DEP domain containing 5, GATOR1 subcomplex subunit): ISO from ClinVar PMID:14510823
- Dnajc5 (DnaJ heat shock protein family (Hsp40) member C5): ISO from ClinVar PMID:25741868
- Drd1 (dopamine receptor D1): ISO from CTD PMID:1451735
- Drd2 (dopamine receptor D2): ISO from CTD PMID:11860278
- Drd3 (dopamine receptor D3): ISO from CTD PMID:18566292
- Eif2b1 (eukaryotic translation initiation factor 2B subunit alpha): ISO from ClinVar
- Faah (fatty acid amide hydrolase): ISO from CTD PMID:25933444
- Fgf2 (fibroblast growth factor 2): ISO from CTD PMID:21269288
- Fos (Fos proto-oncogene, AP-1 transcription factor subunit): ISO from CTD PMID:11955713
- Foxg1 (forkhead box G1): ISO from CTD PMID:18627055
- Gabra1 (gamma-aminobutyric acid type A receptor subunit alpha 1): ISO from CTD PMID:30949046
- Gabra5 (gamma-aminobutyric acid type A receptor subunit alpha 5): ISO from CTD PMID:8985701
- Gabrb3 (gamma-aminobutyric acid type A receptor subunit beta 3): ISO from ClinVar PMID:18514161
- Gad2 (glutamate decarboxylase 2): ISO from CTD PMID:8954991
- Gamt (guanidinoacetate N-methyltransferase): ISO from CTD PMID:15651030
- Ghrl (ghrelin and obestatin prepropeptide): ISO from CTD PMID:19429016
- Gnb3 (G protein subunit beta 3): ISO from CTD PMID:18855531
- Grik1 (glutamate ionotropic receptor kainate type subunit 1): ISO from CTD PMID:12080343
- Hcn1 (hyperpolarization-activated cyclic nucleotide-gated potassium channel 1): ISO from CTD PMID:20384728
- Htr1a (5-hydroxytryptamine receptor 1A): ISO from CTD PMID:12646302
- Htr1b (5-hydroxytryptamine receptor 1B): ISO from CTD PMID:2533336
- Idh2 (isocitrate dehydrogenase (NADP(+)) 2): ISO from CTD PMID:27469509
- Ifnb1 (interferon beta 1): ISO from CTD PMID:12432978
- Il1b (interleukin 1 beta): ISO from CTD PMID:16824509
- Il6 (interleukin 6): ISO from CTD PMID:12836160
- Impa1 (inositol monophosphatase 1): ISO from CTD PMID:17460611
- Ins1 (insulin 1): ISO from CTD PMID:3084764
- Ins2 (insulin 2): ISO from CTD PMID:14714756
- Kcna2 (potassium voltage-gated channel subfamily A member 2): ISO from CTD PMID:25751627
- Kcnj11 (potassium inwardly-rectifying channel, subfamily J, member 11): ISO from CTD PMID:18021373
- Kcnq2 (potassium voltage-gated channel subfamily Q member 2): ISO from CTD PMID:27602407
- Kcnq3 (potassium voltage-gated channel subfamily Q member 3): ISO from ClinVar PMID:16235065
- Kcnt1 (potassium sodium-activated channel subfamily T member 1): ISO from ClinVar PMID:17576681
- Kmt2d (lysine methyltransferase 2D): ISO from ClinVar PMID:25741868
- Lep (leptin): ISO from CTD PMID:17993459
- Letm1 (leucine zipper and EF-hand containing transmembrane protein 1): ISO from CTD PMID:14706454
- Mecp2 (methyl CpG binding protein 2): ISO from CTD PMID:19921286
- Mfsd8 (major facilitator superfamily domain containing 8): ISO from ClinVar PMID:18414213
- Mib1 (MIB E3 ubiquitin protein ligase 1): ISO from CTD PMID:20943912
- Mpdz (multiple PDZ domain crumbs cell polarity complex component): ISO from CTD PMID:14960011
- Mt3 (metallothionein 3): ISO from CTD PMID:23266720
- Ncaph2 (non-SMC condensin II complex, subunit H2): ISO from ClinVar PMID:10545952
- Nckap1 (NCK-associated protein 1): ISO from ClinVar PMID:25741868
- Ngf (nerve growth factor): ISO from CTD PMID:18815271
- Ngfr (nerve growth factor receptor): ISO from CTD PMID:10436046
- Nos1 (nitric oxide synthase 1): ISO from CTD PMID:8749039
- Nos2 (nitric oxide synthase 2): ISO from CTD PMID:19559095
- Npy (neuropeptide Y): ISO from CTD PMID:15451008
- Nrp2 (neuropilin 2): ISO from CTD PMID:18657176
- Oprk1 (opioid receptor, kappa 1): ISO from CTD PMID:1675896
- Oprm1 (opioid receptor, mu 1): ISO from CTD PMID:1675896
- Oxt (oxytocin/neurophysin I prepropeptide): ISO from CTD PMID:19397503
- Pam (peptidylglycine alpha-amidating monooxygenase): ISO from CTD PMID:19815072
- Pdyn (prodynorphin): ISO from CTD PMID:1675896
- Pigm (phosphatidylinositol glycan anchor biosynthesis, class M): ISO from CTD PMID:16767100
- Pigo (phosphatidylinositol glycan anchor biosynthesis, class O): ISO from ClinVar PMID:28492532
- Plcb1 (phospholipase C beta 1): ISO from ClinVar PMID:18414213
- Plppr1 (phospholipid phosphatase related 1): ISO from CTD PMID:23266720
- Pnkp (polynucleotide kinase 3'-phosphatase): ISO from CTD PMID:20118933
- Polg (DNA polymerase gamma, catalytic subunit): ISO from ClinVar PMID:11431686; ISO from CTD PMID:20138553
- Pomc (proopiomelanocortin): ISO from CTD PMID:1656808
- Prkcd (protein kinase C, delta): ISO from CTD PMID:25895139
- Ptgs2 (prostaglandin-endoperoxide synthase 2): ISO from CTD PMID:14518562
- Pvalb (parvalbumin): ISO from CTD PMID:18495095
- Rbfox1 (RNA binding fox-1 homolog 1): ISO from CTD PMID:21623373
- Rest (RE1-silencing transcription factor): ISO from CTD PMID:21905079
- Scn1b (sodium voltage-gated channel beta subunit 1): ISO from ClinVar PMID:11254444
- Scn8a (sodium voltage-gated channel alpha subunit 8): ISO from ClinVar PMID:25741868
- Senp2 (SUMO specific peptidase 2): ISO from CTD PMID:34509475
- Sigmar1 (sigma non-opioid intracellular receptor 1): ISO from CTD PMID:11684152
- Slc12a5 (solute carrier family 12 member 5): ISO from CTD PMID:20086212
- Slc17a7 (solute carrier family 17 member 7): ISO from CTD PMID:18495095
- Slc1a1 (solute carrier family 1 member 1): ISO from CTD PMID:23262392
- Slc2a1 (solute carrier family 2 member 1): ISO from CTD PMID:10980529
- Slc30a1 (solute carrier family 30 member 1): ISO from CTD PMID:23266720
- Slc6a1 (solute carrier family 6 member 1): ISO from CTD PMID:11074187
- Slc6a2 (solute carrier family 6 member 2): ISO from CTD PMID:15911120
- Slc8a1 (solute carrier family 8 member A1): ISO from CTD PMID:20888801
- Slc8a3 (solute carrier family 8 member A3): ISO from CTD PMID:20888801
- Sod2 (superoxide dismutase 2): ISO from CTD PMID:20446108
- Sst (somatostatin): ISO from CTD PMID:16771832
- Sstr2 (somatostatin receptor 2): ISO from CTD PMID:16771832
- Syn2 (synapsin II): ISO from CTD PMID:18701217
- Szt2 (SZT2 subunit of KICSTOR complex): ISO from ClinVar PMID:17576681
- Tbcd (tubulin folding cofactor D): ISO from CTD PMID:27666370
- Tcf4 (transcription factor 4): ISO from CTD PMID:18728071
- Trh (thyrotropin releasing hormone): ISO from CTD PMID:10443546
- Tsc1 (TSC complex subunit 1): ISO from CTD PMID:28215400
- Tsc2 (TSC complex subunit 2): ISO from CTD PMID:21062901

Further genes annotated to more specific terms (53):
Cacna1d Rttn Chd2 Adarb1 Ankrd44 Scn2a Slc25a42 Piga Atp1a3 Srgap2 Pign Pigt Prrt2 Pigq Prmt7 Dnm1 Cacna1a Psat1 Brat1 Tbc1d24 Cic Msx2 Phgdh Kcnj10 Iqsec2
Pik3r1 Cul4b Ap1s2 Otud7a Fmr1 Mtor Adk Gria3 Tra2b Nusap1 Klf13 Grin2b Hecw2 Nubpl Med17 Limk1 Ccdc40 Pot1 Lamc3 Deaf1 Arx Pik3r2 Stn1 Rtn4ip1 Tbce
Rbmx Ctc1 Gls
